GO term: EMC complex
Species: Arabidopsis thaliana
Database: Gene Ontology annotations
Description: A transmembrane protein complex located in the endoplasmic reticulum (ER) involved in the insertion of newly synthesized proteins in the membrane of the ER. In S. cerevisiae, it has six members: EMC1, EMC2, AIM27, EMC4, KRE27, and EMC6.
Identifier: GO:0072546
Parent terms: is a membrane protein complex; is a endoplasmic reticulum protein-containing complex; part of endoplasmic reticulum membrane
Aspect: cellular component
Evidence codes: IBA biological aspect of ancestor; IEA electronic annotation

Genes annotated directly (6):
- AT3G04830 (Protein prenylyltransferase superfamily protein): part of, IBA; IEA
- AT5G11560 (catalytics): part of, IEA; IBA
- AT5G28220 (Protein prenylyltransferase superfamily protein): part of, IBA; IEA
- AT5G49540 (Rab5-interacting family protein): part of, IEA
- AT5G51620 (Uncharacterized protein family (UPF0172)): part of, IEA
- emb2731 (Uncharacterized protein family (UPF0172)): part of, IEA; IBA

Genes annotated directly: part of, IBA (4):
AT5G10780 AT4G12590 AT4G32130 AT5G03345
